Phenotype: increased circulating insulin-like growth factor I level
Species: Mus musculus
Database: Mouse Genome Informatics, Mammalian Phenotype annotations of single-gene genotypes
Description: increased blood concentration of this polypeptide hormone with growth-regulating, insulin-like, and mitogenic activities
Identifier: MP:0004702
Parent terms: is a abnormal circulating insulin-like growth factor I level; is a increased circulating hormone level

Genes whose perturbation gives this phenotype (10):
- Abcg2 (ATP binding cassette subfamily G member 2 (Junior blood group)): Abcg2<em1Omw>/Abcg2<em1Omw> PMID:32488095
- Il1r1 (interleukin 1 receptor, type I): Il1r1<tm1Imx>/Il1r1<tm1Imx> PMID:16644674
- Pik3r1 (phosphoinositide-3-kinase regulatory subunit 1): Pik3r1<tm1.1Geno>/Pik3r1<+> PMID:26974159
- Lif (leukemia inhibitory factor): Lif<tm1Stw>/Lif<tm1Stw> PMID:14741342
- Dhtkd1 (dehydrogenase E1 and transketolase domain containing 1): Dhtkd1<tm1Zgwg>/Dhtkd1<tm1Zgwg> PMID:29661920
- Esr2 (estrogen receptor 2 (beta)): Esr2<tm1Unc>/Esr2<tm1Unc> PMID:11380688
- Wfs1 (wolframin ER transmembrane glycoprotein): Wfs1<tm1Koks>/Wfs1<tm1Koks> PMID:19293327
- Pyy (peptide YY): Pyy<tm1(cre)Hhzg>/Pyy<tm1(cre)Hhzg> PMID:16680491
- Npy2r (neuropeptide Y receptor Y2): Npy2r<tm1.1Hhz>/Npy2r<tm1.1Hhz> PMID:17272395
- Ncoa3 (nuclear receptor coactivator 3): Ncoa3<tm1.1Bwo>/Ncoa3<tm1.1Bwo> PMID:20534466
